Organism: Drosophila melanogaster
Source: FlyEnrichr library GO Biological Process GeneRIF Predicted zscore
Set type: genes predicted for the term from their co-expression with genes already linked to it

Genes (77):
- 18w (18 wheeler)
- Act5C (Actin 5C)
- alpha-Cat (alpha Catenin)
- bowl (brother of odd with entrails limited)
- Cad99C (Cadherin 99C)
- Cbp80 (cap binding protein 80)
- Cep135 (Centrosomal protein 135kDa)
- Chro (Chromator)
- ci (cubitus interruptus)
- ck (crinkled)
- crb (crumbs)
- CtBP (C-terminal Binding Protein)
- DCP2 (Decapping protein 2)
- Delta (delta)
- Dlish (Dachs ligand with SH3s)
- dlp (dally-like)
- Doc2 (Dorsocross2)
- ds (dachsous)
- ec (echinus)
- ed (echinoid)
- Egfr (Epidermal growth factor receptor)
- egg (eggless)
- emc (extra macrochaetae)
- en (engrailed)
- Eph (Eph receptor tyrosine kinase)
- Ephrin (ephrin)
- exd (extradenticle)
- Fas3 (Fasciclin 3)
- fj (four-jointed)
- fra (frazzled)
- ft (fat)
- fz (frizzled)
- fz2 (frizzled 2)
- Gli (Gliotactin)
- grh (grainy head)
- heph (hephaestus)
- ihog (interference hedgehog)
- Inx2 (Innexin 2)
- Inx3 (Innexin 3)
- klar (klarsicht)
- kug (kugelei)
- l(2)gl (lethal (2) giant larvae)
- Lac (Lachesin)
- mav (maverick)
- mew (multiple edematous wings)
- mth (methuselah)
- N (Notch)
- nkd (naked cuticle)
- noc (no ocelli)
- Nrx-IV (Neurexin IV)
- nub (nubbin)
- numb (numb)
- ogre (optic ganglion reduced)
- PlexA (Plexin A)
- PlexB (Plexin B)
- pod1 (pod1 coronin)
- Psi (P-element somatic inhibitor)
- pzg (putzig)
- robo2 (roundabout 2)
- rols (rolling pebbles)
- rump (rumpelstiltskin)
- sas (stranded at second)
- sdk (sidekick)
- Ser (Serrate)
- shg (shotgun)
- sinu (sinuous)
- Spt6 (Spt6)
- tkv (thickveins)
- Tollo (tollo)
- Top2 (Topoisomerase 2)
- trn (tartan)
- uif (uninflatable)
- Utx (Utx histone demethylase)
- vari (varicose)
- wg (wingless)
- wls (wntless)
- Wnt5 (Wnt oncogene analog 5)

Set: positive regulation of cellular protein localization (GO:1903829)
